Organism: Homo sapiens
Source: Alliance of Genome Resources disease annotations
Evidence codes: IAGP association of genotype and phenotype

Associated genes (1):
- TECR (trans-2,3-enoyl-CoA reductase): implicated, IAGP

Disease: autosomal recessive intellectual developmental disorder 14
An autosomal recessive intellectual developmental disorder that has material basis in homozygous mutation in the TECR gene on chromosome 19p13.
Identifier: DOID:0081188
Synonyms: INTELLECTUAL DISABILITY, AUTOSOMAL RECESSIVE 14; mental retardation, autosomal recessive 14; MRT14; TECR-RELATED CONDITION
Parent terms: is a autosomal recessive intellectual developmental disorder
